Organism: Homo sapiens
Source: Enrichr library Jensen COMPARTMENTS
Set type: proteins located in a subcellular compartment
Resource: http://compartments.jensenlab.org/

Genes (106):
- PDXP (pyridoxal phosphatase)
- FLT3LG (fms related receptor tyrosine kinase 3 ligand)
- IFNA17 (interferon alpha 17)
- ACOT11 (acyl-CoA thioesterase 11)
- FCGR2B (Fc gamma receptor IIb)
- TGM2 (transglutaminase 2)
- INS (insulin)
- HBE1 (hemoglobin subunit epsilon 1)
- TNFRSF13B (TNF receptor superfamily member 13B)
- CD2 (CD2 molecule)
- TOE1 (target of EGR1, exonuclease)
- IL2 (interleukin 2)
- CD4 (CD4 molecule)
- ALB (albumin)
- PNOC (prepronociceptin)
- FCMR (Fc mu receptor)
- ADAM15 (ADAM metallopeptidase domain 15)
- CFP (complement factor properdin)
- APOH (apolipoprotein H)
- STAB1 (stabilin 1)
- NODAL (nodal growth differentiation factor)
- CD38 (CD38 molecule)
- CHST4 (carbohydrate sulfotransferase 4)
- CCL27 (C-C motif chemokine ligand 27)
- IL7 (interleukin 7)
- DSG1 (desmoglein 1)
- TNF (tumor necrosis factor)
- SERPINB3 (serpin family B member 3)
- MLLT1 (MLLT1 super elongation complex subunit)
- GPT2 (glutamic--pyruvic transaminase 2)
- IL10 (interleukin 10)
- EFL1 (elongation factor like GTPase 1)
- MX2 (MX dynamin like GTPase 2)
- ZNF77 (zinc finger protein 77)
- CYP2E1 (cytochrome P450 family 2 subfamily E member 1)
- IL5 (interleukin 5)
- TG (thyroglobulin)
- OAT (ornithine aminotransferase)
- SCD5 (stearoyl-CoA desaturase 5)
- GPT (glutamic--pyruvic transaminase)
- FCGRT (Fc gamma receptor and transporter)
- SLC6A11 (solute carrier family 6 member 11)
- GCGR (glucagon receptor)
- EML4 (EMAP like 4)
- VTCN1 (V-set domain containing T cell activation inhibitor 1)
- CD79A (CD79a molecule)
- TRIM47 (tripartite motif containing 47)
- CD5 (CD5 molecule)
- MS4A2 (membrane spanning 4-domains A2)
- ITGAL (integrin subunit alpha L)
- FOXD3 (forkhead box D3)
- FCGR3A (Fc gamma receptor IIIa)
- SMIM1 (small integral membrane protein 1 (Vel blood group))
- MYOM2 (myomesin 2)
- PSMA7 (proteasome 20S subunit alpha 7)
- SELP (selectin P)
- ERBB2 (erb-b2 receptor tyrosine kinase 2)
- DDX41 (DEAD-box helicase 41)
- C3 (complement C3)
- LIAS (lipoic acid synthetase)
- AKAP4 (A-kinase anchoring protein 4)
- ZNF135 (zinc finger protein 135)
- CD40LG (CD40 ligand)
- DALIR (DNMT1-associated long intergenic non-coding RNA)
- WARS1 (tryptophanyl-tRNA synthetase 1)
- IL6 (interleukin 6)
- FCGR2A (Fc gamma receptor IIa)
- PGM3 (phosphoglucomutase 3)
- TNFRSF11A (TNF receptor superfamily member 11a)
- TNFSF13B (TNF superfamily member 13b)
- SPMAP2 (sperm microtubule associated protein 2)
- MX1 (MX dynamin like GTPase 1)
- CD27 (CD27 molecule)
- TPO (thyroid peroxidase)
- CHST2 (carbohydrate sulfotransferase 2)
- PARTICL (promoter of MAT2A antisense radiation-induced circulating long non-coding RNA)
- KRTAP1-1 (keratin associated protein 1-1)
- COL17A1 (collagen type XVII alpha 1 chain)
- TGM3 (transglutaminase 3)
- CIAO1 (cytosolic iron-sulfur assembly component 1)
- SMAD5-AS1 (SMAD5 antisense RNA 1)
- ITGA4 (integrin subunit alpha 4)
- ADRA1D (adrenoceptor alpha 1D)
- F8 (coagulation factor VIII)
- TMTC1 (transmembrane O-mannosyltransferase targeting cadherins 1)
- CD8A (CD8 subunit alpha)
- CBLIF (cobalamin binding intrinsic factor)
- CD19 (CD19 molecule)
- SKIC3 (SKI3 subunit of superkiller complex)
- DST (dystonin)
- JAK3 (Janus kinase 3)
- BACH2 (BACH transcriptional regulator 2)
- TUBE1 (tubulin epsilon 1)
- TES (testin LIM domain protein)
- KLK6 (kallikrein related peptidase 6)
- SON (SON DNA and RNA binding protein)
- TCN1 (transcobalamin 1)
- IL4 (interleukin 4)
- ITGAM (integrin subunit alpha M)
- TCN2 (transcobalamin 2)
- CD52 (CD52 molecule)
- FCGR3B (Fc gamma receptor IIIb)
- BCAM (basal cell adhesion molecule (Lutheran blood group))
- MICB (MHC class I polypeptide-related sequence B)
- NT5C1A (5'-nucleotidase, cytosolic IA)
- SELL (selectin L)

Gene set: Immunoglobulin complex, circulating
